Organism: Bos taurus
Source: Gene Ontology annotations
Aspect: molecular function
Evidence codes: IEA electronic annotation

Genes annotated directly: enables, IEA (6):
- ATP12A (ATPase H+/K+ transporting non-gastric alpha2 subunit)
- ATP1A1 (ATPase Na+/K+ transporting subunit alpha 1)
- ATP1A2 (ATPase Na+/K+ transporting subunit alpha 2)
- ATP1A3 (ATPase Na+/K+ transporting subunit alpha 3)
- ATP1A4 (ATPase Na+/K+ transporting subunit alpha 4)
- ATP4A (ATPase H+/K+ transporting subunit alpha)

GO term: P-type potassium transmembrane transporter activity
Enables the transfer of a solute or solutes from one side of a membrane to the other according to the reaction: ATP + H2O + K+(out) = ADP + phosphate + K+(in).
Identifier: GO:0008556
Synonyms: ATP-dependent potassium transmembrane transporter activity; K+-transporting ATPase activity; potassium transmembrane transporter activity, phosphorylative mechanism; potassium transporting ATPase activity; potassium-transporting ATPase activity; potassium-uptake-ATPase activity
Parent terms: is a potassium ion transmembrane transporter activity; is a P-type ion transporter activity; is a ATPase-coupled monoatomic cation transmembrane transporter activity
Child terms with annotated genes: P-type sodium:potassium-exchanging transporter activity (4); P-type potassium:proton transporter activity (2)
